central nervous system myelin maintenance (GO:0032286)
Homo sapiens, miEAA, GO Annotations mature

microRNAs (1):
hsa-miR-26a-5p
